negative regulation of cyclin-dependent protein kinase activity
Homo sapiens, miEAA, miRPathDB GO Biological process mature

microRNAs (20):
hsa-miR-101-3p hsa-miR-125b-5p hsa-miR-138-5p hsa-miR-144-3p hsa-miR-148a-3p hsa-miR-152-3p hsa-miR-153-3p hsa-miR-155-5p hsa-miR-181a-5p hsa-miR-181b-5p hsa-miR-22-3p hsa-miR-221-3p hsa-miR-222-3p hsa-miR-223-3p hsa-miR-29b-3p hsa-miR-3616-3p hsa-miR-3659 hsa-miR-548m hsa-miR-582-5p hsa-miR-877-5p
